# progressive ataxia absent speech neurodevelopmental disorder with poor growth and dysmorphic facies

Organism: Drosophila melanogaster
Source: Alliance of Genome Resources disease annotations
Evidence codes: IEA electronic annotation

A syndrome characterized by dysmorphic facies, delayed motor development with ataxic or spastic gait, impaired intellectual development with absent speech, and poor overall growth, including microcephaly and short stature,  that has material basis in homozygous mutation in the SEL1L gene on chromosome 14q31.

Associated genes (1):
- Hrd3 (HMG-coA reductase degradation 3): implicated via orthology, IEA based on SEL1L (Hsa)

Identifier: DOID:0070813
Synonyms: NEDGSAF
Parent terms: is a autosomal recessive disease; is a syndrome; is a Facies; is a Ataxia; is a speech disorder
